Organism: Rattus norvegicus
Source: miEAA, GO Annotations indirect mature

microRNAs (8):
rno-miR-124-3p rno-miR-27a-3p rno-miR-433-3p rno-miR-17-5p rno-miR-206-3p rno-miR-98-5p rno-miR-199a-5p rno-miR-181c-5p

microRNA set: positive regulation of cytokine production involved in inflammatory response (GO:1900017)
